Gene list: myelin sheath abaxonal region
Species: Homo sapiens
Database: Harmonizome dataset GO Cellular Component Annotations 2015
Description: The region of the myelin sheath furthest from the axon. (Gene Ontology, GO_0035748)
Link: http://amigo.geneontology.org/amigo/term/GO:0035748
Set type: cellular component

Genes (7):
CNP, DLG1, EXOC4, ITGB1, LLGL1, PRKCZ, SCRIB
